Disease: branchiootorenal syndrome 1
Species: Rattus norvegicus
Database: Rat Genome Database disease ontology annotations
Description: A branchiootorenal syndrome that has material basis in heterozygous mutation in the EYA1 gene on chromosome 8q13.3.
Identifier: DOID:0111423
Synonyms: BOR1
Parent terms: is a branchiootorenal syndrome
Evidence codes: ISO sequence orthology

Genes annotated directly (2):
- Eya1 (EYA transcriptional coactivator and phosphatase 1): ISO from OMIM; ISO from ClinVar PMID:10464653
- Six1 (SIX homeobox 1): ISO from ClinVar PMID:12843324
